Gene set: MZ in orbital frontal cortex
Species: Homo sapiens
Database: Harmonizome dataset Allen Brain Atlas Prenatal Human Brain Tissue Gene Expression Profiles
Set type: tissue
Association: gene-tissue associations by differential expression of gene across tissues
Measurement: gene expression by microarray

High expression (1012):
GRAP2, LEF1-AS1, BTNL8, ZNF16, IGHG4, MEX3D, KCNJ14, LINC02915, GID4, ANAPC2, PCNT, NCS1, IKZF5, NAGLU, ZSCAN16, LRRC14, FAU, ZNF675, DEFB103B, ZNF595, PKD2L2, WTIP, ZNF681, ZNF726, EPHA2,
FASTKD2, ZNF85, ZNF714, ZNF678, USP22, UTY, ZNF551, MAST2, LENG8, PSME4, MKNK2, CACNA2D1, MASP2, ARID3B, RNF31, ADCK1, TMEM8B, AMER2, ZNF92, ZNF730, DUSP7, ANKRD23, RPL17, NUP88, AGO2,
LOC730110, PDE3A, ZNF492, FEM1A, RPS27A, ACACA, ZNF141, GDAP1L1, PIANP, FCER1A, MLLT6, GPR18, SYNM, TOMM22, ZNF91, ZNF962P, KCNK16, CSAG1, ZNF560, ABCC5, PES1, ATP1B1, STK32B, OR2A2, ZNF2,
TBX18, ZMYM5, LINC01191, ZDHHC3, SLK, ADAD1, ZNF56P, ZNF43, DGKD, ZNF728, CD3G, HDAC9, ZNF117, WFDC13, REG3A, LINC01120, ZNF826P, PSMA7, TXK, C3orf36, STATH, DPPA2, ZNF737, POLM, OR52N2,
DNAJC5B, OR9G4, EZHIP, TTTY21, LOC100287430, ICA1L, ZNF66, ARMS2, FAM168B, SFR1, H3Y1, HSH2D, SPINK7, MSH4, ANKRD16, TNFRSF9, LOC346329, INTS6, FOXN3, GATA2, PDE12, RASSF3, OSMR, ZNF208, SPATA16,
HSD17B1, WDR86, RNF216, TSLIG1, AKNAD1, ZNF585B, IPO4, FRS2, USP29, GPSM1, ZNF3, ZNF430, LINC00632, LOC100130357, CXorf65, POLRMT, GFM2, TMEM200C, UTP11, RASSF2, SNRPD2, AKAP7, ZNF257, ZNF468, PDCD2,
CYP3A5, CAPN15, ZNF736, CYP3A7, IZUMO1R, DENND4A, ADCK5, SLC25A6, JTB, YPLR6490, BLOC1S6, ZKSCAN3, RPSA, FASN, PPM1F, GOLGA7B, AURKC, CCDC142, OR2A12, GOLGA2P10, TLCD5, ZNF862, ZNF772, PPP1R14B, PABIR1,
SESTD1, GNA11, SLC25A10, ECD, CRIPAK, EVI2B, EDEM1, KPNA6, ZNF429, APOA1, C1QTNF4, PCBP1-AS1, MCTP1, LOC340085, LOC100272217, PTGFR, PHETA1, TAPT1, MRPL48, RPS5, PCK1, TMPRSS4, ZC3H14, RBBP4P1, SLC38A2,
FOXI2, GRAMD1A, COBLL1, ZNF835, ZNF689, ADAMTS13, ADRB1, TMEM179, SHANK3, LRP3, STAG3, REPIN1, ALDH18A1, SBF1, ZFP14, ZNF652, TAS2R60, IPO5, EBF4, AFM, ZNF479, B4GALNT4, SDK1, TRIM28, GALNT12,
METTL24, LINC01102, ARL4C, UBXN6, MGA, NRBF2, TPGS1, C12orf42, RPS25, SIRPB1, SSX9P, LBP, ZNF843, DKFZP586I1420, EIF4EBP2, FOXF1, LATS1, VLDLR-AS1, EEF1G, PACS2, SH2B2, CRH, BRI3, NRIP3, ZNF526,
MAF, ATF2, ZNF768, PHB2, ZNF708, C20orf96, GPAM, FSIP2, ZNF407, ADAM6, MAP3K3, OR5A2, PPP1R3F, EQTN, MUC17, GNPNAT1, ZNF665, CEP104, SCGB1D1, ZNF138, HEXIM2, EEF1A1, ZNF761, MAP2K5, LASP1,
HHATL, AP1S1, NME6, NDUFS5P2, CNTN5, ETV7, SERPINC1, QARS, SEMA6B, FAAP100, TLNRD1, RPL10L, EDN2, UBE2L3, SLC2A7, LAMA5, KCNA2, FOXE1, ANAPC1, ABCC13, RPL10P1, RPS29, SSX5, C12orf57, LINC01521,
NECAB3, KCNK9, CSAG4, HOXA7, SAA1, ZFTA, KCTD5, EBP, LGALS12, SH2D4B, PEX10, CYP3A4, CARNMT1, GMPPB, SHANK1, PRH2, PPP1R12C, MTMR9LP, CLEC4E, ABCC1, TMEM71, SCGB1D2, PARP16, ZNF750, HIPK3,
RSPRY1, HEPACAM2, TRAPPC2, SPRED2, WDR20, ZNF423, CDA, RPS19, LIG3, ANO9, LOC90834, TAAR6, BAG6, MFAP3, POLR3C, MAZ, PTGIS, ASB7, PCDHB19P, B3GAT1, ZNF676, F11, FAM86C2P, TASP1, ZSCAN2,
HDGF, ZNF461, HSF1, LOC100128361, CAVIN4, CD70, PRKACA, EEF2, NCBP3, KLK8, SPANXN5, COASY, USPL1, TMSB10, ZBTB24, CDR2L, IL1R1, WWC2, UQCRHP2, IL22RA2, ZNFX1, RPL17P50, SNHG29, ZG16, LRRC28,
NOP53, RPL7, MAGEB4, LOC100131479, KGD4, KCNK5, FAM177B, PLCXD2, TICAM2, DUSP4, BAZ1B, DGKH, COLEC10, EXOSC1, FLJ42627, OR52H1, RALGAPB, CSNK1A1, BET1L, TPRN, TIPARP, FRS3, SMAD2, EFNB1, SCD,
OPTC, RELN, ATP5MJ, SPATA31J1, BMP2, ZNF791, COQ4, ANGEL2, GRHL1, HOXB6, MBD3, HIPK2, VSTM2L, ECSIT, CASZ1, ZNF160, CHIT1, FSCN3, JPX, MGC27345, TMEM69, FAM217A, C8orf82, ZNF547, OLFML1,
MTNAP1, VN1R10P, OR11H1, LOC253842, DIO2, TRAPPC2B, ZNF733P, LACTBL1, HGFAC, SRM, NANOG, NDUFS5P7, TRABD, GJA3, RPL19, PPP6C, OR10P1, ANKRD20A7P, NAIP, LINC00421, IRAK2, CD48, NOA1, USP31, SAC3D1,
FRMD8, C10orf62, TBC1D22B, PRKG2, ZNF271P, TNPO2, ZBTB46, HECTD3, ZAR1, ELOVL6, GP1BB, FAT4, ARHGAP6, PABPC4, L3MBTL4, SNAI3-AS1, LINC00301, CILP2, PML, ZBTB7C, TLX1NB, ZNF731P, C3orf49, FBRS, MCM3AP,
RMP64, FGF9, MXI1, CUX2, OR6X1, MAPK10, AHSG, ZNF32, UGT2B15, RPL18, TMEM97, PTPN7, PRDM9, BTBD6, CTNNBL1, ZNF70, METTL21A, AK9, PRR23B, DOP1B, SNRPB2, CIBAR1, RPL13A, MROH2A, SLC6A2,
WDR45, ZNF600, HCG18, SMDT1, ST6GALNAC3, CNOT1, FAM25A, RPLP2, AJM1, HTR1F, ZSWIM4, EEF1B2, DCAF8L1, PSD, ZNF583, MICALL1, FAM110B, FASTKD1, TET3, FMOD, PLEKHG5, SUPT20HL1, ZNF382, LINC01233, MYBPHL,
FCF1, TMEM132A, APOBR, ZNF770, FGF12, ZFYVE26, ST8SIA5, ZNF273, OMD, SNHG15, EYA1, ZNF780A, FBRSL1, KIRREL3, RAX, AGR2, SCRIB, SET, STRADB, GART, WFIKKN2, EPN2, SH3RF3, SNRPD2P1, CSRP2,
AMIGO2, SRRM5, ISG20L2, NDNF, SUPT16H, EVL, UBOX5, RIPK1, TNFRSF10A, MPPED1, SSR4, VASH1, TMA7, SLC39A9, RPS15A, RRP15, NFKBIL1, KCND1, CCNT1, RAB43, LOC401098, ELAVL4, CDC42EP3, DCAKD, CNGB3,
TSC1, LRRC3C, AP1S2, DBX1, LOC393078, LOC401805, BEND5, NCLN, LINC01205, CCDC28B, CLEC4M, MTERF4, TCAP, AKT1, CLEC10A, THAP2, LINC01587, IRS2, AIP, MAMLD1, CICP26, NPAS1, GJA4, GLB1L2, LOC100288860,
GPR183, SERPINA11, LOC646719, SPESP1, DEFB1, S100A4, GAREM1, ODF4, POLB, CAMSAP3, ZSWIM6, SBK1, FAM76B, SLN, MLST8, RAB39A, PCDHGB2, KIF12, RGSL1, MCF2L, ZNF765, ZNF254, RPS26P11, BCS1L, MB21D2,
MBOAT4, DRICH1, OR8B8, HBBP1, COL23A1, HTRA4, GPRIN2, PYGO2, LRRC24, HIP1R, HTR3D, DNAJB8, HIPK1, RPL26, ZKSCAN1, MAGEA12, MRGPRE, ITPRID1, LOC100133299, RGP1, MORC2-AS1, ZNF812P, BEST2, CBL, RERGL,
ALPP, DCP1A, ZNF493, LYZL1, SRD5A1, CYP11B2, RPL37, HYI, SPATA32, MTMR2, MRRF, EIF2A, UBXN2B, GLRA2, SAMD1, AKR7A2P1, LBH, GPR19, METTL22, IQCN, UTP4, SPDYC, S100P, ZBTB48, A4GNT,
RPRD1B, ATG12, ZNF223, KRIT1, PIDD1, NUMBL, LOC440311, CENPV, HTR3A, RIPK3, RPL3, MELTF, GGA1, ZNF626, LOC100130071, CAVIN3, RXFP3, DNASE1L2, ANGPT4, ACAD10, CD28, MS4A6A, CFP, OR8D1, BCAS4,
KANSL1, RAC3, LARS1, AQP3, OCRL, SIRPD, FGF14, EIF3L, DYM, ORM2, RABL6, ATP5F1C, DVL1, CYP27C1, CYP4B1, CCDC97, DGKI, LINC02912, NUBP2, SH3PXD2B, MGC34800, NAP1L4, ELL2, COLEC11, LOC728739,
RPS27, SLF1, TOX3, RUFY4, TMSB15A, GTSF1, NEURL1, CLDN14, IRF2, TCF4, LINC00205, LOC100190986, ZNF709, NOXA1, TPSAB1, OR4A15, ARMH3, RIC1, LINC00619, PDSS2, RNF166, ZNF136, MAML1, RNF180, TTC24,
BTBD7, ZNF512B, SRPX2, RDH5, ELAC1, NPAP1, RPS23, AIM2, CLASRP, KCNG4, DAZAP1, PRDM7, ITIH1, AP3M1, PRRG2, CROCC, MLH3, GPAA1, PGR, TTYH3, ADCY4, RAB37, RBSN, LSM12, UBE2G2,
ZNF813, TNNT3, SPNS2, C1orf210, EGLN1, MRPL9, RAB33A, APOBEC3H, GEMIN7, CSTF2T, VGLL2, CHRNA2, PHF20, AMELY, MAP3K10, CD19, VSIG2, ZNF205-AS1, GAPDH, GDI2, PLEKHN1, WBP1, DLEU2, KLF11, TRMT10C,
SYDE2, ZKSCAN7, SNTB2, ZNF668, PPP1R8, LOC390760, MIB2, OR10J5, HDAC2, TMEM207, PDE4D, GREM1, EPB42, TAS2R1, RGS12, TOP3A, TIPE3, ST7-AS1, TRIM8, MEX3A, NPIPA3, COL15A1, PTPN21, CHRNG, HEMK1,
SKI, ST7L, CLIP4, ZBTB16, ESRRA, PPRC1, MSL1, SLC25A42, LINC00158, OR52B6, CAPN10, TUFM, KCNK15, CCL17, SDR39U1, FAM162B, CDAN1, ATG4D, MAP3K6, SNHG7, STK35, PRSS57, IQCF6, RPS4Y2, SAP30L,
C2CD4B, SLC13A4, MPV17L, TMEM31, IL6, RPL35A, SLC4A1, RAB25, ITIH2, RFLNB, KLK11, PGC, RPS17, ZNF680, LOC157562, MS4A3, CLDN1, LOC100130093, ZNF500, SFTPB, HDAC5, PROM1, CXorf58, AHSP, FBXO25,
SPATA31D1, MAFG, MAP10, MPRIP, TAF10, TTTY13, DLEC1, SCN8A, POMP, GAB2, NEXN-AS1, EIF5, F2, TBKBP1, RANBP6, RPP21, FLAD1, LMBRD2, RPSAP52, RPS10, LINC01144, TP63, ZNF704, IL25, POLR3D,
EDN3, VAV2, SPRR1B, TMEM101, SIX1, NLRP4, TSHB, TSNARE1, SULT1A3, ILF3-DT, BLOC1S1, PHAF1, ZNF281, HDGFL3, HBM, TMEM120B, IL37, RPS14, RPL27, WDR13, RASL11A, ZNF880, KLRD1, BSN, SLC4A7,
SLAIN2, NUTM2E, PID1, ICAM4, SNX19, CEP170P1, FSTL5, FGF22, UCMA, SLC25A3, SRSF10, RBM15, CEP57, OR6C65, PLCD3, RPL24, C19orf25, RPS21, TRIM65, LRRC30, MMP7, ZC3H7B, RPL10, MAN2B1, CYP21A2,
MAFB, AZIN1, RPS15, HSDL2-AS1, P2RY14, SCNN1G, ASPN, ZNF682, PTRHD1, S100A3, STXBP6, TMEM183A, KCNJ2, WHR1B, ADGRF2P, MTA2, ZNF71, WIZ, DCAF1, PSMG2, NKIRAS2, MARCO, LINC02873, DUS3L, RRM2,
PANX1, SSBP4, FILIP1L, CABP4, TNFRSF8, CNR1, MZF1, COL2A1, XTBD1, OR4D11, KCNA10, SLC25A29, PLCXD1, SCUBE1, UCK1, PROKR1, EIF5AL1, ALDH1A3, LOC728673, ARHGAP23, LOC643923, EHMT2, SH3RF3-AS1, CCDC185, PSG9,
ALX4, MYL11, LOC440173, ABHD14B, PGA3, RPL11, RPL9, PSMG3-AS1, KIAA1328, LGALS13, HSPC081, SLC25A46

Low expression (581):
TM9SF4, CTBS, ZNF438, PTPRA, NIBAN3, ERCC6, HSP90B1, ACBD5, IFT70A, AOPEP, HSPA1A, TSPAN3, ZDHHC23, ANAPC13, EMC3-AS1, SEC24D, CYP7A1, ERCC6L2, GSAP, ZDHHC20, PEX11G, CTAGE9, LRP11, ANKRD20A3P, UBXN10,
CHST5, TSPYL5, RBPMS2, VEGFA, CST3, CST5, GPHRB, CMYA5, TRAM2, NTSR2, NCAPG2, PTGR1, CTSB, RILPL2, ZNF534, C22orf15, ZNF37A, TMED10, MPPE1, PGRMC1, ADAMTS6, AGPAT5, NLK, C21orf58, RPS6KA6,
CD1D, EID3, NRDE2, ARSG, TCAF1, RARG, DHRS2, GPR160, OSGIN2, DNAJC10, USP53, LINC01126, FSIP1, TMC8, SORT1, TOMM34, P4HB, TRIM25, SLC15A2, SUMF1, PDP2, SURF4, MIP, CXCL2, MAGI3,
RHCE, CCDC93, SUMF2, ATP1B3, SLC35E3, KCNK13, BBS4, PDE6B, PLXDC2, RNF13, TSPAN15, RIBC1, LYPLAL1, GLYR1, CTAGE11P, DNAJC28, SLC7A3, CLCN2, HAPLN3, MGST1, MED29, CDC50A, ZWILCH, NEK7, OR2A20P,
CHMP4B, SLC35F5, PARVB, GOLGA8O, WHR1, CACNG1, AGFG2, LACTB, TLE4, C14orf119, SLC16A6, PRKAR1A, HLF, LOC728175, GSX2, FFAR1, CALML5, FAM234A, GCA, COQ2, LOC729222, TAF2, SLCO6A1, EEF2K, SATL1,
CD163L1, BCKDHB, C8G, CFAP20DC, CCR3, CROT, GRAMD1C, PDHB, SERHL, LRBA, CHST1, NBR2, DPY19L2, UGT8, MICU2, MORN1, PPARG, GLB1L, AIFM3, P4HA1, ARSB, RAPGEFL1, EPHX1, C5orf24, MT1A,
FAM135A, DYNC2I1, ADAMTS19, GALC, PUS1, USP8, ING5, IFIT3, MAPK1, TTC39A, KRTAP10-5, AASS, SPIDR, NUDT9, VPS13A, CD300A, POU2F3, MED12L, AGPS, LRRIQ1, PDIA5, CETN1, NCF1C, AGAP4, LRRC38,
MAP2K1, SLC52A2, ZBBX, EID1, SRP54, RHEBL1, C11orf40, RETREG3, PGAM4, KLRB1, GRAMD2A, CFAP221, SPANXA1, ATP2A2, MATN1-AS1, ADAM23, C6orf52, SAXO4, TEDAR, FANCL, CANX, INGX, BCAS1, ZNF648, SLCO1B7,
TAF1B, RAD23A, RASSF7, PALM3, REG1B, ITGAX, HDHD2, DPT, ASTN1, AGGF1, ESPNL, NDUFB2-AS1, ARHGAP5-AS1, TTTY6B, DEPDC4, CCNP, NFKB2, SDR16C5, CTNNA3, SART3, OR2L13, DRC9, NCAM1, ELL, NUDT12,
CASP9, OR14I1, PON3, ADK, SIRAL2, PRR14L, SAXO2, CCDC8, GGPS1, CYP2S1, SPANXD, PLEKHG4, PALS1, RASSF5, TCP10L3, COMP, APRG1, THBS2, KATNAL1, SCARB2, VIPR1, HCP5, SWAP70, GPC6, LOC100132240,
RAB3GAP1, MTRR, SYT15, ZNF876P, LOC100131315, DKK1, UBA5, GP9, TRIM48, ASH2L, IP6K3, GSTO2, ADAMTS1, DPH6, APMAP, SRPK3, ACTRT3, RRBP1, GRAMD2B, GLG1, SSR4P1, PHYHD1, AKAP10, AGMO, HOXC4,
NMUR1, ANKRD20A12P, B4GALT4, GGT1, SLC30A3, GPR176, TRPC1, OLIG3, CCDC125, HSPA4L, LIFR, MSH3, PKD2L1, SMCHD1, ARMC2, STUM, CAMKMT, TYW2, SPATA13, SLC44A2, WWOX, SNX25, MAP3K1, ASB2, CCDC102B,
REEP5, PRRT3, LOC729732, PEA15, HESX1, PSAT1, USP32, PEBP4, CSAD, COL21A1, NUP62CL, SUSD1, STYK1, COPS7B, SGCZ, FOXJ1, TMEM231, LMAN2L, HIBCH, ETV1, LOC100132249, ATP2B4, ERCC6L2-AS1, LDHA, STK4,
ASPDH, EPB41L4A, AHSA2P, ZNF597, SLC51B, MLIP, ALDH6A1, ZNF200, ABCB6, SPTSSB, CLCN7, GPBP1L1, HSPA1B, MST1R, BCO2, UPRT, SLC30A10, YTHDC2, MT1H, BLTP1, BTBD19, CRELD2, SPOUT1, NUP43, MYO18A,
FLJ42393, RNF6, MYOM2, ZP2, DGCR2, FAM91A1, RASGRF1, FAM20B, ZFP2, SHQ1, GML, TPP1, RAB12, TMEM140, CA3, ZNG1E, DDX11, RSAD2, MYOZ2, TTC7A, CSPG5, OR2A9P, ANXA4, TEX264, LOC284441,
SOHLH2, SFRP5, CD99L2, MYO7B, CCDC146, CFAP61, RFXAP, LDHD, ZNF577, RAD52, ADAMTS2, TRIM66, SCIN, UCP2, PRKCQ, WDR93, EIF4E1B, NFRKB, SGMS1, STX11, BIN2, FGF16, CD5L, NFS1, LDHC,
FAM3C, SIRPA, LMBRD1, PLAAT4, NDUFC2, FLJ32154, TERF1, OSBPL2, ZDHHC5, KTN1-AS1, PCF11, IQCK, TYR, MFSD1, SLC18B1, SNCG, STAB2, LOC389332, CTNND1, ANKRD20A8P, FAAH2, PARP3, SPCS1, ANKRD26, BRD7P3,
FGF1, ANKRD7, PATJ, GRAMD1B, TRIM49, UTS2B, CALCRL, TEX19, SLC16A3, YTHDF3, STAC, NEK10, SRSF5, ANKRD13A, PARD6B, IFT54, PPP4R4, PPP1R42, MOB3A, CCT6B, COPB2, ANO1, NUDT13, ZNF875, CTAGE4,
PNPLA1, DNAJC25, NOVA1, TOM1, RDH13, MEST, CIMAP3, PCDHA8, ZNF672, AQP8, SOCS1, ARL17B, PRKN, ZDHHC1, MGME1, HSP90AB1, CDC45, PF4V1, TMEM43, C1QL1, NIM1K, SOCS5, TBL1Y, CEP63, ZNF420,
B9D2, TRMT13, PDIA3P1, ACADS, PLOD1, NFKBIB, MRPS6, ZNG1A, SMYD3, HS1BP3, TRPC7, SSH2, CDH6, ALCAM, MAP4K2, SULF1, SPATA6, PTHLH, NKX6-2, RFPL4B, STX18, ITM2B, PRICKLE1, TMEM184B, MED10,
TMED5, SPATA6L, GALNT13, SLIT3, SSTR2, RPS6KA4, VKORC1L1, MTNR1A, THBS4, PNPLA4, RBBP5, CLEC4G, RHBDD2, NAGS, CFAP276, SOX13, ZRANB3, AKAP14, HSPD1, PAGE4, FIP1L1, TMEM259, NPC1, TNKS, SDHCP2,
SRPRA, HPR, RHPN2, SMAD9, TRAF3IP2, ZNF788P, UBXN4, SBSPON, RTN4RL2, TRPM2, ATF7IP2, MAN2B2, SLC2A8, LAP3, IL17C, ZSWIM9, NEFM, GJD4, PIEZO2, CCDC30, CETN4P, RAB36, PKD1P1, ARHGEF1, FAM182B,
BAK1, S100A14, ZNF69, PPCS, SIRT6, ATAD3B, ELL3, GALNT16, UBXN11, CHRDL2, SUGCT, MORN5, KIAA0753, EMC2, PHTF1, STK39, ITM2C, COL16A1, PAQR5, SLC25A43, INSR, ASL, IPCEF1, ANKRD11, ARHGEF11,
ITFG1, LRPAP1, BORCS7, ARMCX3, TBX21, NIPA1
